Organism: Homo sapiens
Source: DisGeNET, curated associations
Class: Disease or Syndrome

Associated genes (4):
- SOD1 (superoxide dismutase 1): score 0.31; CTD; 1 papers
- VIM (vimentin): score 0.30; CTD; 1 papers
- PNPLA6 (patatin like domain 6, lysophospholipase): score 0.30; CTD; 2 papers
- PRDX3 (peroxiredoxin 3): score 0.30; CTD; 1 papers

Disease: Familial Motor Neuron Disease
UMLS: C0270763
